# CBS domain

Organism: Homo sapiens
Source: Harmonizome dataset InterPro Predicted Protein Domain Annotations
Set type: protein domain
Association: protein-protein domain associations by sequence similarity to domain signatures
Measurement: association by computational motif search

Genes (19):
- IMPDH2 (inosine monophosphate dehydrogenase 2)
- PRKAG1 (protein kinase AMP-activated non-catalytic subunit gamma 1)
- CLCN3 (Cl-/H+ antiporter 3)
- IMPDH1 (inosine monophosphate dehydrogenase 1)
- CLCN6 (Cl-/H+ antiporter 6)
- PRKAG3 (protein kinase AMP-activated non-catalytic subunit gamma 3)
- CLCN4 (Cl-/H+ antiporter 4)
- PRKAG2 (protein kinase AMP-activated non-catalytic subunit gamma 2)
- CLCN1 (chloride voltage-gated channel 1)
- CNNM2 (cyclin and CBS domain divalent metal cation transport mediator 2)
- LOC102724560 (cystathionine beta-synthase like)
- CLCN5 (Cl-/H+ antiporter 5)
- CLCNKA (chloride voltage-gated channel Ka)
- CLCN7 (Cl-/H+ antiporter 7)
- CNNM4 (cyclin and CBS domain divalent metal cation transport mediator 4)
- CNNM1 (cyclin and CBS domain divalent metal cation transport mediator 1)
- CLCN2 (chloride voltage-gated channel 2)
- CNNM3 (cyclin and CBS domain divalent metal cation transport mediator 3)
- CLCNKB (chloride voltage-gated channel Kb)

Link: https://www.ebi.ac.uk/interpro/entry/IPR000644
